Organism: Homo sapiens
Source: Enrichr library DisGeNET
Set type: genes associated with a disease
Resource: https://www.disgenet.org

Genes (16):
PIK3CA ABCB1 FUS DDIT3 NF1 LEPR MDM2 FASN TP53 NNAT CPM CD6 MSH2 MYC YEATS4 CDK4

Gene list: Liposarcoma, Pleomorphic
